# cell projection membrane

Organism: Xenopus tropicalis
Source: Gene Ontology annotations
Aspect: cellular component
Evidence codes: IBA biological aspect of ancestor

The portion of the plasma membrane surrounding a plasma membrane bounded cell surface projection.

Genes annotated directly (1):
- fscn1 (fascin actin-bundling protein 1): is active in, IBA

Further genes annotated to more specific terms (114):
- adgrv1 (adhesion G protein-coupled receptor V1)
- aif1l (allograft inflammatory factor 1-like)
- antxr1 (ANTXR cell adhesion molecule 1)
- antxrl (ANTXR like)
- appl2 (adaptor protein, phosphotyrosine interacting with PH domain and leucine zipper 2)
- arf6 (ADP-ribosylation factor 6)
- arf6.2 (ADP-ribosylation factor 6)
- arhgef2 (Rho/Rac guanine nucleotide exchange factor 2)
- arl13a (ARF like GTPase 13A)
- arl13b (ARF like GTPase 13B)
- arl6 (ARF like GTPase 6)
- atp6ap2 (ATPase, H+ transporting, lysosomal accessory protein 2)
- bbs1 (Bardet-Biedl syndrome 1)
- bbs2 (Bardet-Biedl syndrome 2)
- bbs4 (Bardet-Biedl syndrome 4)
- bbs5 (Bardet-Biedl syndrome 5)
- c2cd5 (C2 calcium-dependent domain containing 5)
- cdhr2 (cadherin related family member 2)
- clcn2 (chloride voltage-gated channel 2)
- cybrd1 (cytochrome b reductase 1)
- dagla (diacylglycerol lipase, alpha)
- dpp4 (dipeptidyl-peptidase 4)
- drd1 (dopamine receptor D1)
- efcab7 (EF-hand calcium binding domain 7)
- ehd1 (EH domain containing 1)
- eps8 (epidermal growth factor receptor pathway substrate 8)
- eps8l1 (EPS8 like 1)
- eps8l2 (EPS8-like 2)
- eps8l3 (EPS8-like 3)
- erbb2 (erb-b2 receptor tyrosine kinase 2)
- evc (EvC ciliary complex subunit 1)
- evc2 (Ellis van Creveld syndrome 2)
- fap (fibroblast activation protein alpha)
- gabra1 (gamma-aminobutyric acid (GABA) A receptor, alpha 1)
- gabra2 (gamma-aminobutyric acid (GABA) A receptor, alpha 2)
- gabra3 (gamma-aminobutyric acid (GABA) A receptor, alpha 3)
- gabra5 (gamma-aminobutyric acid (GABA) A receptor, alpha 5)
- gabra6 (gamma-aminobutyric acid (GABA) A receptor, alpha 6)
- gabrg2 (gamma-aminobutyric acid (GABA) A receptor, gamma 2)
- gabrg3 (gamma-aminobutyric acid (GABA) A receptor, gamma 3)
- gap43 (growth associated protein 43)
- gna13 (guanine nucleotide binding protein (G protein), alpha 13)
- gper1 (G protein-coupled estrogen receptor 1)
- gpr161 (G protein-coupled receptor 161)
- gucy2d (guanylate cyclase 2D, membrane (retina-specific))
- itgb1 (integrin subunit beta 1)
- itgb3 (integrin subunit beta 3)
- jcad (junctional cadherin 5 associated)
- kcnb1 (potassium channel, voltage gated Shab related subfamily B, member 1)
- kcnc1 (potassium channel, voltage gated Shaw related subfamily C, member 1)
- kcnc2 (potassium channel, voltage gated Shaw related subfamily C, member 2)
- kcnc4 (potassium channel, voltage gated Shaw related subfamily C, member 4)
- lamp5 (lysosomal associated membrane protein family member 5)
- LOC100492667 (phospholipase B1, membrane-associated)
- LOC100496658 (1-phosphatidylinositol 4,5-bisphosphate phosphodiesterase gamma-1)
- LOC100497714 (potassium voltage-gated channel subfamily C member 1)
- LOC100498474 (retinal cone rhodopsin-sensitive cGMP 3",5"-cyclic phosphodiesterase subunit gamma)
- LOC101735170 (acyl-coenzyme A thioesterase THEM4)
- LOC116407732 (uromodulin-like)
- LOC116407810 (uromodulin-like)
- LOC116407811
- mosmo (modulator of smoothened)
- mtmr9 (myotubularin related protein 9)
- myo1c (myosin IC)
- myo6 (myosin VI)
- nckap1 (NCK-associated protein 1)
- pacsin1 (protein kinase C and casein kinase substrate in neurons 1)
- pacsin2 (protein kinase C and casein kinase substrate in neurons 2)
- palm (paralemmin)
- pde6a (phosphodiesterase 6A)
- pde6b (phosphodiesterase 6B)
- pde6g (phosphodiesterase 6G)
- pde6h (phosphodiesterase 6H)
- pgm1 (phosphoglucomutase 1)
- pkd1l1 (polycystin 1 like 1, transient receptor potential channel interacting)
- pkd2 (polycystin 2, transient receptor potential cation channel)
- pkd2l1 (polycystic kidney disease 2-like 1)
- pla2g4f (phospholipase A2 group IVF)
- plb1 (phospholipase B1)
- plcg1 (phospholipase C gamma 1)
- plcg2 (phospholipase C gamma 2)
- plekho1 (pleckstrin homology domain containing O1)
- podxl (podocalyxin like)
- prom1 (prominin 1)
- prom2 (prominin 2)
- prom3 (prominin 3)
- psd (pleckstrin and Sec7 domain containing)
- psd3 (pleckstrin and Sec7 domain containing 3)
- psd4 (pleckstrin and Sec7 domain containing 4)
- rab25 (RAB25, member RAS oncogene family)
- ripor2 (RHO family interacting cell polarization regulator 2)
- septin2 (septin 2)
- septin4 (septin 4)
- septin5 (septin 5)
- sh3bgrl3 (SH3 domain binding glutamate-rich protein like 3)
- sh3yl1 (SH3 and SYLF domain containing 1)
- shisa6 (shisa family member 6)
- shisa7 (shisa family member 7)
- shisa8 (shisa family member 8)
- shisa9 (shisa family member 9)
- slc20a2 (solute carrier family 20 (phosphate transporter), member 2)
- slc6a19 (solute carrier family 6 (neutral amino acid transporter), member 19)
- slc75a1 (solute carrier family 75 member 1)
- slc7a11 (solute carrier family 7 member 11)
- slc9a3 (solute carrier family 9 member A3)
- snap29 (synaptosome associated protein 29kDa)
- tesc (tescalcin)
- tmem17b (transmembrane protein 17b)
- tmem17l (transmembrane protein 17 like)
- tmem231 (transmembrane protein 231)
- trpv1 (transient receptor potential cation channel, subfamily V, member 1)
- umod.3 (uromodulin (uromucoid, Tamm-Horsfall glycoprotein), gene 3)
- ush2a (usherin)
- vasp (vasodilator stimulated phosphoprotein)

Identifier: GO:0031253
Parent terms: is a plasma membrane region; part of plasma membrane bounded cell projection
Child terms with annotated genes: lamellipodium membrane (7); pseudopodium membrane (1); brush border membrane (8); filopodium membrane (7); microvillus membrane (6); ruffle membrane (28); neuron projection membrane (26); muscle cell projection membrane (1); ciliary membrane (35)
